PMC12198892-pi-2025-0101-Supplementary-Material.pdf-63-XBP1_XBP1
Homo sapiens, Harmonizome dataset Rummagene Transcription Factor Associations 2026

Study: PMC12198892
Set type: transcription factor
Association: gene-transcription factor associations from automated text-mining of biomedical literature
Measurement: association by text-mining

Genes (48):
- YPEL5 (yippee like 5)
- ZMYM5 (zinc finger MYM-type containing 5)
- ZFR (zinc finger RNA binding protein)
- YIPF3 (Yip1 domain family member 3)
- ZHX3 (zinc fingers and homeoboxes 3)
- ZNF12 (zinc finger protein 12)
- ZMIZ1 (zinc finger MIZ-type containing 1)
- ZC3H7B (zinc finger CCCH-type containing 7B)
- ZNF136 (zinc finger protein 136)
- ZDHHC11 (zDHHC palmitoyltransferase 11)
- ZNF142 (zinc finger protein 142)
- ZC3H4 (zinc finger CCCH-type containing 4)
- ZFAND3 (zinc finger AN1-type containing 3)
- ZC3H15 (zinc finger CCCH-type containing 15)
- ZNF207 (zinc finger protein 207)
- YME1L1 (YME1 like 1 ATPase)
- ZFTRAF1 (zinc finger TRAF-type and ring finger containing 1)
- ZFHX4 (zinc finger homeobox 4)
- ZFP36L2 (ZFP36 like 2 zinc finger CCCH-type)
- XPO7 (exportin 7)
- ZMYM4 (zinc finger MYM-type containing 4)
- ZBTB10 (zinc finger and BTB domain containing 10)
- ZFPL1 (zinc finger protein like 1)
- YWHAZ (tyrosine 3-monooxygenase/tryptophan 5-monooxygenase activation protein zeta)
- YY1 (YY1 transcription factor)
- ZNF202 (zinc finger protein 202)
- ZIC1 (Zic family zinc finger 1)
- ZNF180 (zinc finger protein 180)
- YWHAB (tyrosine 3-monooxygenase/tryptophan 5-monooxygenase activation protein beta)
- ZNF148 (zinc finger protein 148)
- ZMAT3 (zinc finger matrin-type 3)
- ZC3HAV1 (zinc finger CCCH-type containing, antiviral 1)
- ZFP36L1 (ZFP36 like 1 zinc finger CCCH-type)
- ZBTB20 (zinc finger and BTB domain containing 20)
- YES1 (YES proto-oncogene 1, Src family tyrosine kinase)
- ZNF133 (zinc finger protein 133)
- ZBTB16 (zinc finger and BTB domain containing 16)
- ZNF175 (zinc finger protein 175)
- ZFHX3 (zinc finger homeobox 3)
- ZMYM2 (zinc finger MYM-type containing 2)
- ZNF184 (zinc finger protein 184)
- ZBTB17 (zinc finger and BTB domain containing 17)
- ZFP36 (ZFP36 zinc finger CCCH-type)
- XK (X-linked Kx blood group antigen, Kell and VPS13A binding protein)
- YWHAH (tyrosine 3-monooxygenase/tryptophan 5-monooxygenase activation protein eta)
- ZNF160 (zinc finger protein 160)
- ZNF195 (zinc finger protein 195)
- ZBTB35 (zinc finger and BTB domain containing 35)
